Organism: Mus musculus
Source: Alliance of Genome Resources disease annotations
Evidence codes: IEA electronic annotation

Associated genes (24):
- Il17f (interleukin 17F): implicated via orthology, IEA based on IL17F (Hsa)
- Arg1 (arginase, liver): marker via orthology, IEA based on Arg1 (Rno)
- Prkcb (protein kinase C, beta): implicated via orthology, IEA based on Prkcb (Rno)
- Tert (telomerase reverse transcriptase): marker via orthology, IEA based on Tert (Rno)
- C3 (complement component 3): implicated via orthology, IEA based on C3 (Hsa)
- Marco (macrophage receptor with collagenous structure): implicated via orthology, IEA based on Marco (Rno)
- Chit1 (chitinase 1): implicated via orthology, IEA based on CHIT1 (Hsa)
- Ccl7 (C-C motif chemokine ligand 7): marker via orthology, IEA based on Ccl7 (Rno)
- Ift88 (intraflagellar transport 88): marker via orthology, IEA based on Ift88 (Rno)
- Egr1 (early growth response 1): marker via orthology, IEA based on Egr1 (Rno)
- Csf2 (colony stimulating factor 2 (granulocyte-macrophage)): marker via orthology, IEA based on Csf2 (Rno)
- Cd36 (CD36 molecule): implicated via orthology, IEA based on Cd36 (Rno)
- Il1rn (interleukin 1 receptor antagonist): implicated via orthology, IEA based on Il1rn (Rno); IEA based on IL1RN (Hsa)
- Arpc2 (actin related protein 2/3 complex, subunit 2): marker via orthology, IEA based on Arpc2 (Rno)
- Kif3a (kinesin family member 3A): marker via orthology, IEA based on KIF3A (Hsa), Kif3a (Rno)
- Ctla4 (cytotoxic T-lymphocyte-associated protein 4): marker via orthology, IEA based on CTLA4 (Hsa)
- Eln (elastin): marker via orthology, IEA based on Eln (Rno)
- H2-Ab1 (histocompatibility 2, class II antigen A, beta 1): implicated via orthology, IEA based on HLA-DQB1 (Hsa)
- Mmp13 (matrix metallopeptidase 13): marker via orthology, IEA based on Mmp13 (Rno)
- Chia1 (chitinase, acidic 1): marker via orthology, IEA based on Chia (Rno)
- Rtel1 (regulator of telomere elongation helicase 1): marker via orthology, IEA based on Rtel1 (Rno)
- Hnrnpa3 (heterogeneous nuclear ribonucleoprotein A3): marker via orthology, IEA based on Hnrnpa3 (Rno)
- Hmox1 (heme oxygenase 1): marker via orthology, IEA based on HMOX1 (Hsa)
- Tnf (tumor necrosis factor): marker via orthology, IEA based on Tnf (Rno) | implicated via orthology, IEA based on TNF (Hsa)

Disease: silicosis
A pneumoconiosis that is an inflammation and scarring of the upper lobes of the lungs causing nodular lesions resulting from inhalation of silica, quartz or slate particles.
Identifier: DOID:10325
Synonyms: pneumoconiosis due to silicates; silica pneumoconiosis; silicoses; silicotic fibrosis of lung
Parent terms: is a pneumoconiosis
